(R)-EDELFOSINE
Homo sapiens, Probes & Drugs

Targets (7):
- KMT2A (lysine methyltransferase 2A): biochemical pActivity 4.7
- MEN1 (menin 1): biochemical pActivity 4.7
- BLM (BLM RecQ like helicase): biochemical pActivity 7.8
- FTL (ferritin light chain): biochemical pActivity 4.7
- GMNN (geminin DNA replication inhibitor): biochemical pActivity 4.55
- NPSR1 (neuropeptide S receptor 1): biochemical pActivity 4.7
- LMNA (lamin A/C): biochemical pActivity 4.72
